Organism: Homo sapiens
Source: Harmonizome dataset HMDB Metabolites of Enzymes
Set type: metabolite
Association: protein-metabolite associations by manual literature curation
Measurement: association by literature curation

Genes (34):
DGAT2 CES1 LPL SLC27A1 LIPC PNPLA3 PNLIPRP1 MOGAT2 PNLIP PLB1 DGAT1 P4HB APOB LIPF MTTP APOA1 LIPG MOGAT3 APOE LIPE CEL MGLL LIPA APOC3 CPT1A
APOA4 MOGAT1 CETP CD36 PNPLA4 PNLIPRP2 CPT1B CPT2 APOA5

Gene list: TG(22:2(13Z,16Z)/18:3(9Z,12Z,15Z)/18:3(9Z,12Z,15Z))
Link: http://www.hmdb.ca/metabolites/HMDB54574
